Set: Perlman syndrome
Species: Homo sapiens
Database: Enrichr library Jensen DISEASES
Set type: genes associated with a disease
Resource: http://diseases.jensenlab.org/

Genes (11):
RMRP, GPC3, TUT1, BCYRN1, TUT4, DIS3L2, RN7SL1, LIN28A, TUT7, DIS3L, DIS3
